Organism: Homo sapiens
Source: ChEA3 tissue library, other lower GI
Content: genes co-expressed with the factor in samples of this tissue

Co-expressed genes (300):
EMC3-AS1, GNB5, CSF2RA, PTPN2, MEFV, SYNPO2L, KIF6, MTCO2P22, RNPC3, LIN52, LARP1B, RASGRP3, B3GALT1, C8orf44, PLIN5, KCNE1, FAM110D, MTDH, NPFFR1, IHO1, C12orf43, AIRIM, ACADL, DYNC2I1, RP5-994D16.11,
TRIM72, DISP2, NUGGC, FHAD1, DNAAF1, CDKAL1, H2AC19, CABYR, CFAP251, AL928654.7, SEC14L4, PAAF1, ZBTB25, PDCL, MTHFD2P1, RP3-449O17.1, FBXL18, ARHGAP8, LRRIQ1, HSPA4L, MAPK9, KCNJ2, PTGR2, IFT54, HINFP,
IQCN, HS3ST1, CCL22, AHI1, B3GNT6, RASEF, C5AR2, LRG1, ID1, ZNF791, TMEM192, TMEM145, CEACAM8, ZNF527, KLK11, SEMA6B, ZNF556, TAF1D, DDX25, CEBPZOS, ZNF716, P2RX5-TAX1BP3, CAPS, MMACHC, DHFR2,
YIPF4, HINT3, HMGB1P39, CARS2, ICAM2, CBX3, NOXA1, MT-ND3, SPAG1, UPF2, MORN3, GPAA1P2, TMEM116, CIMAP1B, SNX22, MT-ND4L, RSBN1L, TMEM161B, MCPH1, DRAXIN, ZNF584, RP11-624J6.2, TSPAN10, MAGI1, DNAJC5B,
H2BC15, FRMPD1, GCNA, WDR93, CDHR4, CFAP97D1, PRR19, MTCO2P12, AFMID, PABIR3, CFAP276, KCNJ5, RHEX, AICDA, CCDC81, TIMM50, ZYG11A, GABPB2, ZNF383, LCA5L, ZRSR2, CCDC78, VENTX, MYCBPAP, BRICD5,
CCDC191, GIGYF2, ANKRD18A, FUT8, SLC19A4P, FBXO27, EMX2, PRMT9, DYNLRB2, TPPP3, TRAPPC5, CYP1A2, FBXO16, FBXO48, USHBP1, GDPGP1, PHACTR4, FBXL8, BBOF1, SKA1, TUBD1, MFSD2A, ZNF821, PPP5D1P, TNFRSF9,
EIF3J, ARMH1, KB-1980E6.2, CFAP126, HEPACAM, ARMC3, ZBTB8A, COPS7B, TTYH1, QPCTL, YTHDC1, PRP4K, RP11-331G2.6, TVP23C, CAPN12, CRIP1, CCDC170, ZMYND8, ZNF506, NWD1, CFAP57, SRGAP3, HMGB1P5, RPS20P22, RSPH3,
CYP20A1, MRPL41, RSKR, CD200, ZNF724, CHAF1B, EFCAB11, KIR3DX1, DMKN, EFCAB12, CTC1, TADA2A, CEP104, FAM221A, ORC6, SDAD1P1, NKAP, NIFKP4, ZNF490, HOATZ, PMS2P1, BICDL2, TMEM266, C15orf40, CACNA1A,
ADAMTS6, DNAL1, RDH13, NRDE2, DNAH10, ZNF665, DNAI7, BRD3, EIF5B, CEP76, NCALD, NDUFV3, GRM6, AARD, NSRP1, ODAD4, DOCK8-AS1, LRRC69, MYO15A, ZNF302, AC012454.4, SPACA9, MTCO3P13, SPRYD4, MTRNR2L4,
PGBD4, PCBD2, ZNF713, CIMAP3, CFAP96, NEK8, GAPDHP72, AP006285.1, AP006285.2, COX19, XXBAC-BPG111L9.8, XPNPEP3, CFAP107, RIBC2, SYF2, DYDC2, SPATA33, PSMD14, C6orf118, DENND6B, CFAP53, SFSWAP, ZBTB8B, DLX6, LRRC46,
SYTL1, RP11-15G8.1, PRKN, RPL32P3, SLC27A5, HMGN1P38, CCDC13, SIRT5, SLC35E3, RIIAD1, SVIP, CADM1, CCDC146, PNPT1, DDX46, ZNF611, SNTN, NUDT17, RSRC2, NME7, ARHGEF35, GBP1P1, NEUROD2, RP11-286N22.8, PPP1R42,
SYAP1, GEMIN6, PIGX, COQ4, NEK5, HOXB7, AP1M1, TMEM265, TATDN3, NPDC1, CDK11A, FAM133B, CFAP45, METAP2, FBXW10, ZC3H12D, GLB1L3, CWF19L2, CIRSR, FBXO36, CITED4, TRAPPC2, ERICH1, RBM34, EPS8L1

Transcription factor: ZNF273 (zinc finger protein 273)
